Cell type: dendritic cell type 1 (DC1), bonemarrow pelvis
Species: Homo sapiens
Database: Human Reference Atlas ASCT+B tables
Located in: Bone marrow
Organ: bonemarrow pelvis
References: DOI: 10.3109/10428194.2013.781167

Gene markers (3):
CADM1 CLEC9A XCR1

Protein markers (10):
- CD123-
- CD3-
- HLA-DR+
- CD56-
- CD1c+
- CD11c+/lo
- CD19-
- CD16-
- CD14-
- CD141-
